Experiment (factor, PMID, method, cell type, species): TP63 23658742 CHIPSEQ EP156T HUMAN
Species: Homo sapiens
Database: ChEA3, literature ChIP-seq library
Content: genes bound by the factor in one published ChIP-seq study

Putative targets (3357):
ADAMTS3, ITPKB, SLC6A5, TRIM56, ZNF827, SCAP, SOST, ACTR3, MEP1A, RECK, NTRK2, MCF2, NF2, MFSD2A, VPS13A, ANO1, EIF5, CLXN, UIMC1, PLEKHG5, B4GALT1, SLC29A1, NUCKS1, NWD1, MRAP2,
KPRP, ERCC1, GNG12, ZBED5, FYB1, GNAT3, WLS, CDAN1, PRMT6, RALGPS1, PCMTD1, AURKB, HELZ, FBXO32, PHYKPL, NHS, OTUD7B, ERC1, FBXW11, DDIT3, RASSF10, CBLL1, RP2, ZNF107, PGF,
FAM174B, NEFL, CD93, ITGB8, RFX8, ALB, AKR7A2P1, SOCS2, GNA14, SERPINA1, MRPS30, ASB2, NEO1, NIPSNAP2, ANKRD18A, PAQR7, SLAMF6, TREX2, ZBTB5, LAMP2, NME9, PHLDA3, C4BPB, VPS53, RETREG3,
TGFA, ATP2B4, NTAQ1, DUSP11, SERTAD2, OSBPL8, SLC35F4, SH2D1B, PDE6A, AVPI1, IRAK1BP1, CNTN1, ANTXR1, CMPK2, SLC37A2, TGFBR3, MOCS2, RANGAP1, KCNG1, AP1B1, POLR3D, OR1N2, NOC3L, AMOTL1, PRMT3,
ALKBH4, SLC47A2, UTP3, SPOPL, RNF19B, FZD10, LRRIQ3, NPAS2, LINC00626, HAAO, OR10P1, KLF3-AS1, PSG2, PLEKHG1, SP140L, ZSWIM8, RAB40C, DDX3X, AMN1, KCNN3, AKAP12, SERP2, KANK1, THUMPD2, SLC38A2,
CLEC3B, MAGI3, SLC25A13, SLC26A7, ARSI, SLC12A4, NUDT12, MYOZ3, PRSS35, BMP1, RAB14, MROH1, ATP6V1H, CORO2B, EFR3A, PNMA2, HSPA1B, CYP3A4, PLK2, CLPTM1L, CAPN2, MIR24-1, SPATC1, MTUS2, CLEC10A,
PCNP, PRND, VWA8, LIMK2, ETF1, NEURL1B, NCOA2, ART3, EOMES, DAPK2, SPECC1, CTNND2, DR1, COL4A1, TMEM158, KCTD12, COL28A1, CCDC144NL, CYP4F3, KCNV2, NR2F6, PPP3CA, RCBTB1, ASAH2, EPB41L4A-DT,
NXN, CCND1, CSNK1D, RAPGEF6, SLC2A1, ATF7IP, CTDSPL, DELE1, UPP2, OCIAD2, MTMR10, CPSF4L, EXTL2, ZPBP2, FLRT3, TUT4, TRAIP, EAF2, RHBDF2, RNU6ATAC, VPS4B, STK39, ARMC2, FRMD4A, TMC3,
NRP1, PADI1, POGK, EVX1, GAB2, TLE1, SEMA3F, ADAMTS16, FAM110A, REEP4, NFE2L3, TANGO6, SLC5A4, SLC49A4, BEST3, TCN1, FRRS1, HSPB3, ATM, PLCG2, FBXO47, RNH1, FAT2, SRD5A1, ARMC10,
OSBP, SNX31, RPL3L, SCN9A, ABLIM1, SPNS3, TAB2, CORO2A, BHMT, CCL27, MIR603, TMEM14EP, OSBPL9, STOM, MIR31HG, PPP1R14C, NOTCH2NLA, NDST1, LCE1E, AIFM1, SLC22A15, CLASP1, CORO1C, GPC6, SLFNL1,
SPAG17, P2RY1, PRB2, KNTC1, CFAP251, OCM2, KLHDC4, RASA3, HSF2, RET, AHR, CRYGS, DYNC1I2, PUM2, MIR147A, MAPK8, DISP2, CAMK2B, UGT1A6, ZNF33A, ZNF655, LMO3, TAC3, MYH15, LEFTY2,
MIR122, USP43, RNU4ATAC, SIPA1L3, THBS1, VENTXP1, PSD2, PLA2R1, WFDC10A, WDR37, MYOC, WEE1, MIR1289-2, HPCAL1, ZNRF4, RAB24, FHIP2B, NUDT4, SLC35H1, SEC61G, UAP1, ATG4A, CDC42EP1, OR52E8, BTG1,
ZPLD1, MALAT1, RIN2, PRL, MAP4K3, ZNF777, ENTPD3, RNF34, FAM50B, SPR, ASTN2, REEP3, OPN5, MIR181B2, LCE5A, TTC39B, MTA2, XCR1, SNORA13, FKBP9P1, GJA10, SMIM26, BCAS1, TMEM47, USP10,
MIR454, MREG, IQGAP1, CARD10, ATP6V1D, HIF1A, EGR3, DNER, XIST, RGS8, MGP, NEK11, SACK1F, RPS6KA3, KRT5, KLRG2, CA6, ZNF33B, CMPK1, MEAK7, CLRN3, FCER1A, LAPTM4B, RAB35, LGALS8,
F2RL1, CDKN1A, FCN2, LNX1, UBE2Q2, TRAK1, HRH1, HSPH1, ADGRB2, SPRR4, ZWILCH, IL22RA2, BARX1, LAD1, RSL1D1, CELSR2, CD82, TNC, TG, NCOR1, LRRC45, RIC1, FAM120B, CCDC150, MAS1,
SLC22A5, MOB3C, MUTYH, ACACB, TBPL2, RBMS1, AACSP1, RASSF6, NPHP1, NDRG1, GRM8, CDC14C, KBTBD6, OPRM1, FAM117B, ALG10, TARDBP, ATP23, EXT1, JAG1, SFXN5, KLF13, ADGRL2, TIMCC, ELOVL5,
EFNB1, SAP30L, SLC5A11, SMAD5, WDR35, COLGALT2, PHLDB1, PSAT1, ZFP42, USP47, KRTAP19-1, HOXD11, ARHGDIB, SPRR1B, MESP2, PTPN4, LSM6, MIR1237, CKMT2, NCRUPAR, AK3, MS4A13, CEP250, PPIL1, RDH13,
PART1, SDK1, MIR32, SDC1, SIRPD, MGA, PTEN, PDLIM1, PUM1, MICAL2, DDHD1, IL12RB2, FGD3, VRK1, MSRA, SPATA31D1, CYLD, GLCE, PTGFRN, ERVFRD-1, COG2, DAB2, ETV6, EPHA6, FCAMR,
ZNF577, PHTF2, BTG3, LBR, CTSS, BMPER, DSP, PPP2R2B, XYLT1, RAI1, SYNRG, OR4C12, HAS3, BRMS1L, WDR64, MYO1E, CCDC54, MOV10, ZEB1, SDK2, CMKLR1, MN1, BCL2L1, AMBP, MPRIP,
PYCR2, PLD1, UBE4B, TLE4, MRPS23, NYNRIN, WDR75, HULC, SYN3, PJA2, CENATAC, CREB3, PELO, MMADHC, NEUROG2, SLC14A2, SEC61A1, WNT3A, SMURF1, MIR181A1, PAFAH2, ARHGAP5, PLA2G12B, NR3C1, EXD1,
HRH2, SLC2A8, MTRF1, TPST1, ARL4C, SLC2A4, ST3GAL6, YTHDF3, LAMB1, SIKE1, IRS2, HTRA3, PLEKHA5, IL15, STAT4, CSTA, TCF20, CD70, DISP3, PIGC, EPCAM, SMG6, ANO4, MIR181B1, GFAP,
DESI2, ACER2, KLRB1, PIK3IP1, FCRLA, SLC9A9, CLCA4, GRAP2, CERS3, PLAAT1, PTK7, SNN, ADAM5, ALDH7A1, PCDH1, DSC1, STRN3, SLC4A11, GAB1, MIR550A1, CEBPG, MAP3K20, MOBP, HORMAD2, LMOD3,
EPB41L4B, ATP1B1, TTC39C, CYP4B1, ACKR3, ARL8B, ARHGAP35, CALML3, ZNF561, FRYL, TCP11, PCDH12, GRK5, ITCH, KCNIP3, STAM2, HPGD, FIGNL2, LRRK1, ZCCHC10, TLR5, NOTCH2, IGF2R, PTGS2, LYPD6B,
ACOT9, FAT1, SNCG, AKIRIN2, IRAG2, EHF, SPRR2G, LSM3, PIKFYVE, TM9SF2, PAX5, RPL13AP3, ARHGEF37, TXN2, MAT2B, CLDN22, LMO7, DOP1B, MED7, CCN6, KIAA1671, NPL, ASPRV1, NUP153, CMTM8,
EIF2AK3, COMTD1, PIGR, MTCL1, ELOVL6, FRMD1, IDE, VIPR1, MRC2, TTBK2, CC2D2A, CLDN10, STING1, AKNA, DCAF8L1, PAMR1, TAF1A, NGFR, FIGNL1, DDX60, SPANXN2, LINGO2, FRMD6, ETNK2, TFPI2,
DDX59, BAAT, SIL1, ZNF236, NID2, CERS6, DAD1, PCA3, VOPP1, PLXNA1, CWH43, TRANK1, SLC25A32, CDK5RAP1, BTC, LINC00189, CDHR2, RABGEF1, SSC4D, RNPEP, TENT5A, LMBR1, PJA1, SFN, SSPN,
NBEA, CHST14, TBL1XR1, MIR34A, TTC3, LDLRAD1, FASLG, GATA5, HERC3, REXO1L1P, INSYN2B, SLA2, MARVELD2, EXOSC4, IFNGR2, TEAD1, ABHD2, ELN, KCNJ10, TES, ZNF696, DGKG, SRP72, TSSK1B, BET1,
KDM6A, MSX2, KLK5, FAIM, ANXA4, LRIG1, TBX18, ZNF132, AMOTL2, KAT2B, ADRA2C, CHST7, GCNT3, BCL10, FEZF1, ANKH, EYA2, SEMA3A, ICE2, PTPRZ1, BLK, XRN2, MOV10L1, KCNS1, OR13F1,
SPPL3, RNF19A, SUMO4, GATA6, ANK1, SLC22A23, RANBP6, SLC46A1, FAH, NPFFR2, ATP11C, DGCR2, SREBF2, ZBED2, ACTL7A, GRIK4, PRKCH, RB1CC1, TRIO, OR6X1, HGSNAT, AMIGO2, HEATR5B, CCDC85C, SRD5A3,
USP28, DPEP2, MIR2053, PIK3R1, LAMB3, SPOCK1, STOML1, FIS1, ZDHHC17, PGM1, ACSL4, IPCEF1, ZBTB38, UTRN, CPO, DMRT3, CLDN11, OSBPL3, LPGAT1, LRRC8C, PTPRF, SPP2, ENSA, TOP1MT, GPR87,
TMEM95, EIF3IP1, AKAP13, MIR29B2, NABP1, CSNK1A1L, DEF6, GSDMC, TBL1Y, INO80, ATP10B, SMPD2, BCAS2, KLHL13, PLEKHH3, GNAL, ABLIM3, ITM2B, SCARNA15, BIK, ANKRD46, P4HTM, DLG2, ZNF672, SLC17A6,
HOPX, LBH, ITGA2, BACH1, CACNA1E, PLXDC2, SERPINA6, DTHD1, AQP4, PANK3, PXDN, LY86, CALML6, MEOX1, EDA2R, INCENP, VANGL2, NT5DC3, WDR25, PEG10, SNORD99, TRMT11, MIR23B, SHISA7, MPDZ,
ROR2, ARPC5, CRADD, HCAR3, YPEL5, SLC44A3, IER3, SUB1, METAP1, SLAIN2, PAQR3, NRBF2, PKNOX1, GLI3, AJUBA, SLCO3A1, FANK1, DDX25, SNORD53, BOD1L1, UBL3, CHRM3, FERD3L, FNBP1, TMEM41A,
SLC44A1, CDH11, CYMP, ETS1, RGR, ATP1A2, PTPRK, SHQ1, ANKRD45, AGMO, ALK, AFAP1, COQ4, DEDD2, NFU1, RAD51C, KBTBD3, SLC38A5, ICAM2, WDFY4, ELL2, FBXL20, TFDP3, CD58, NPEPPS,
BCL2L10, BCAS4, CDC42SE2, PSMD3, CASP12, SLC37A3, ADGRF4, VANGL1, RALGDS, LY6H, PDZD8, MIR944, SH3YL1, TYSND1, DDX42, WDR43, RAP1B, SNTB1, MKRN1, ADK, PFKP, ZNF322P1, SPG7, NETO2, KRT8,
HBEGF, RNF217, FGGY, PTTG1, APLP2, CCNO, FBXW7, UGT2B4, PEX5L, NUP58, RPLP1, RPAIN, RTP1, ARFGEF1, PRSS54, MIR761, UBAP2, SMC6, ATXN3, ANAPC7, EFNB2, NEUROG1, DHRS9, PRDM1, APRT,
PPP1R21, FAM234B, STIM2, HPGDS, PLA2G4D, MTSS1, WNK2, SEMA4F, ASXL3, PI4K2B, PLEKHG7, ZHX2, GOPC, RHBDL1, SDC4, TWIST2, CCR5, SYTL1, FUNDC2P2, ABCA12, PRB1, MME, LMO2, MFGE8, TMEM175,
LRRTM2, TMED10, NDUFC1, RBM46, SNX10, TFRC, FOSB, FADS1, TGFBR1, PLXND1, SRGAP1, RAPGEF1, IRF2BP2, ADRA1B, NXPH3, RGS9, RFX3, PRRC2B, RPL11, KCNK18, SMARCD1, SMU1, NME1, LYSMD2, NRXN2,
GADD45A, DAO, IL20RB, SERAC1, TULP3, PGAM2, PTPN11, HACD2, AQP7P1, FZD6, ADAMTS20, PHYHD1, ZNF524, SOD3, SSR1, ADGRG7, ASCC1, STK17A, MAP10, KCNJ1, GPD2, PXN, SMCP, ERMP1, TRIM11,
CHST15, TPP2, MIB1, OSBPL11, CPNE8, SPIDR, RNASE7, ANXA2P2, PRMT8, PSMC3IP, RAC1, CCNH, ARSJ, DTNB, CDC42BPA, CAVIN2, FAM114A2, ASB1, VSTM2A, IL1A, EGFL7, DUSP29, PAX6, F5, XK,
G3BP1, SCGB3A1, COL7A1, GPCPD1, ITGA6, ZNF474, ASCL2, AQP9, DAW1, ELAC2, FAM162A, NEDD4, AMTN, ADAMTS19, RPTOR, PACSIN2, MGST2, VASP, SLC12A6, AMER3, FRG1BP, GIPC2, DRD5, TANC2, NFX1,
TINAGL1, MRPL13, IPPK, POLL, SPEN, B4GALNT2, GPR85, CLIP2, DAG1, PARP12, CSF1, GCOM1, DOCK10, ANKIB1, ENPP2, TJAP1, RBM25, CCN2, GATA4, ICA1L, NKAIN3, ABO, PKD2L2, RGS17, SLC35F2,
RAB22A, MAP2, FILIP1L, AASS, RAB31, BLNK, SVEP1, INPP4A, PLEKHM2, WASF2, SOS1, CALM1, OR7E37P, PSTPIP2, ARL9, ZNF212, TSHZ2, ANKMY1, D2HGDH, FBRSL1, TMX1, TRIM43, TEX101, MIRLET7A2, LINC03147,
PRDM2, CD46, YWHAH, NOTCH1, IRF2, KITLG, PKM, ADARB1, TMEM61, FAM181B, ST3GAL3, SNORA66, CEACAM21, CAMK2G, CDNF, RUVBL1, TLR4, DNASE1L3, MON1A, CALD1, WWC1, TKTL2, ORC4, ACP7, MIR1301,
RAB4A, DHX8, NEDD1, SLK, AMBRA1, NMNAT3, SMG7, GJC3, PRKCQ, ZNF251, SLC1A5, IGFBP5, MAEA, BRWD1, CERT1, EMB, EPHB1, OR8K5, BORCS5, KDM4E, CBLC, POMGNT1, SFT2D3, MARK1, FAM86C1P,
ICA1, ZNF367, GDPD4, CNOT1, AQP7, UBE2G1, GPATCH11, ACYP2, CRYBB1, GIP, RBM47, GIT1, AKAP6, TOX2, CRAT, HACL1, MAP7, GARIN4, KLHL29, CDK6, ASPNAT, GASK1B, TXNDC2, FAM135A, HLF,
SOWAHC, GSG1, SLC2A13, SLITRK1, HS1BP3, METTL16, DNAI3, CHST11, HYAL6P, ARID3B, AGPS, SLC39A10, PLEKHA1, LALBA, COL5A1, CCR1, EPN3, SFI1, RIN3, ZNF618, EBF3, SSTR4, ZMYND8, NFKB1, SMARCA2,
BSX, TMEM131L, IL18RAP, ATF7IP2, RAB2A, KRTAP10-7, ID2, FAM177B, TPD52L3, RRP12, PTPRE, ASAH1, PAX2, MED4, DDX53, OR5B2, FYN, BEND5, STT3A, CLDN17, ZC3H12C, MIR1208, RABGAP1, RNF38, FXYD3,
CD2, IL24, RASL11B, CRISPLD2, RPH3A, BAIAP2L2, TRMT10B, TRIM67, SNX7, TENM4, UTP11, WDFY3, CDC25C, FHDC1, DNAJC5B, YJU2B, ARL4A, CCN3, INHBA, TEX2, PSMC4, MMP10, PTK2B, ZNHIT6, FTH1,
SEMA3E, SDHAF3, NIPAL4, SP6, KLF9, ITGAM, FMNL2, MIR708, HGFAC, SLC39A14, MROH2B, TIPARP, ISM1, CABP5, GADL1, EGOT, ZC3H12D, HS3ST1, HNRNPAB, ZNF503, PAWR, HEBP2, TMCC2, UPP1, GNAI1,
STOX2, PLBD1, ZFAND5, ZWINT, NBR2, FBN2, SGPP1, TAC1, DEFB1, MCHR1, JADE3, PCBP2, KCTD4, SDR9C7, CPEB3, ALG13, MELTF, TSHB, MAMDC2, KDR, FOXK1, MECOM, SNX13, MEGF9, WWTR1,
ABCB9, DENND6A, FAM78B, GGACT, NANOS1, RAB18, DGUOK, TBC1D16, SPACA3, LRRC19, GRIP2, KMT5B, XPR1, RUNX3, XTBD1, P2RY2, KCNIP1, CSNK1A1, STK32B, DPEP1, TGM2, NEUROG3, ZNF648, SREBF1, DSE,
OSTCP1, MIR26A1, TEKT3, CLEC18B, DHRS7C, KCNK1, LCOR, PSMG2, RYBP, ZFHX3, MLC1, PPIA, CNTF, POU5F1B, GOT2, IFNK, DENND4A, GPNMB, HMOX2, ALKAL1, POLE4, RILPL1, RAD51AP2, SLC2A9, CAMK1G,
RAD21, KDM4A, RFC3, PTGER4, TMEM132B, FGFR2, PEX10, SH3BP4, TMEM117, HHLA1, SAMD9, CCL11, IL4R, MAP3K4, IFT57, PPFIBP1, UBE2F, DDI1, ARHGAP26, MAF, SLC2A2, ARID1B, ARPC5L, GRK2, SMAD1,
ZMIZ1, SLC45A3, FTL, FAM99A, SMAD3, IVNS1ABP, RSF1, RIPK4, TMEM182, EDAR, IL33, COL21A1, TSPAN14, PLXNC1, SESN1, IL12B, TMIE, MEMO1, MIR802, THSD7B, SLC71A2, FAM81A, PLPP4, SLC22A11, CDC25B,
MXI1, SPATA17, CPT2, WNT4, SLCO6A1, SQLE, DPP4, GPRIN2, CMIP, FBXO25, SLC5A1, DCBLD2, PHEX, SH3PXD2B, CDKN2B, SERPINB7, MS4A15, PCSK6, ST13P4, MUC6, EXOC6B, ATF3, GALNT18, SCN3B, FRG2C,
FOXC1, ZNF750, TBCD, SHROOM4, LDAF1, MIR891A, MIAT, PCDHAC2, PISD, SLC60A1, XDH, LINC00174, ADAMTS8, DMD, LRP5, SRSF8, ATP5PO, TMEM40, GRB2, KCTD1, LMAN1L, HYCC1, RIOK2, DSG1, CASZ1,
SEMA6D, LRTM1, CCR3, GJB5, GNG4, ANKFY1, KIF2A, LHX6, RHOBTB2, GAS2L2, FN1, NEK1, PTBP3, NOSIP, FSCN1, KMT5C, TAB3, ZC3HAV1, PLXNA2, TMTC3, KRTAP11-1, KIF13A, EMC3, MYL10, GRAMD4,
GNA13, KCTD20, ZNF365, ARFGAP3, DSC3, IGF1, BAG3, LONRF2, NYX, ARHGEF18, STK24, SMIM11, QPCT, TLNRD1, CNN2, ZFAT, SLC7A11, PDE3B, MYOG, FNDC3A, HES2, EIF3D, FNTB, CD96, SORBS1,
PLPP5, CRPPA, PPP1R27, TNFAIP3, CASKIN1, PLCB4, CD40, MAP4K1, TRAF4, UBXN10, KANSL3, NHLH2, CLCN1, ERICH6, RASA1, TREH, MBOAT2, PALMD, FBXO28, SLC6A19, MORC3, ATXN1, PRG4, SH3TC1, MIR125B1,
EEF1G, C1GALT1, SFT2D1, ITIH4, KIF6, UBR5, KDM1A, LAMP1, CPSF2, DTX2, INSIG1, PCSK9, SACK1B, HOOK1, S100G, ZNF436, HLA-E, ZBTB43, MAST4, RCOR1, CENPU, ADAM22, MIR1231, EFEMP1, TMSB10,
FOXA1, HHAT, MIR29A, SH3TC2, CDO1, HCLS1, RWDD3, PLAC1, CHRNA2, MACROD2, TMEM185B, BAP1, GMPR, FEZ1, MR1, RPS23, POU4F2, PAX7, MAX, SPATS2L, GOLIM4, HOXC13, PTCHD3, IL31RA, QTMAN,
SLC34A1, SPAG16, FBN3, ABCD3, SHISA3, TMEM201, TMED9, SYNJ2, KRT74, STK33, SLFN12L, MANBA, GPX8, PAPSS2, ALAS1, THSD1, EPHA2, PMVK, FERMT1, BDNF, SYNGAP1, DPH5, ORM1, CTNNBIP1, ZNF608,
POU2AF1, THBS2, EGFR, STAB2, TNFSF15, COX7A2L, SRGN, PICALM, VDR, XYLT2, TACSTD2, ARHGAP10, TBR1, NRBP2, WDR27, MYBPHL, FNTA, SLC35F5, JAK2, GTF2F2, SPRY4, RMDN3, ARHGEF12, DHRS2, FASN,
CD44, PCDHGC5, GCSAM, MIR383, ELK4, RNF144B, KCNC4, NXNL1, NECTIN1, GBP5, RAB38, F3, ISLR2, PAAF1, CLTCL1, FAM151B, PNMA8A, TNFRSF11B, MBL2, DNAI2, EML6, ZNF581, EPM2A, VCL, DNAJB12,
NOX1, BHLHE40, RBL2, SNAI2, GRHL2, CLECL1, MIR1286, SUGT1P1, TP53TG1, CC2D1B, HDLBP, ERP44, ZNF697, CCDC14, MCFD2, STK17B, ADAM29, UGT2B7, TNFSF10, FOSL1, CCDC30, TBC1D9, YTHDC2, FGF1, CUX1,
UMODL1, OR5K4, MAN2A1, SETBP1, SGO1, HSD17B3, CEP170P1, GTF3C4, MIR657, C1QTNF7, SIK1, CYB5R2, HEATR6, MAP7D1, SRGAP3, ARHGAP23, MIR187, PRICKLE2, TIFA, EREG, SP8, FGG, NFASC, SPATA6, CBLB,
CEBPA, ERAP1, SKAP2, INTS6L, ZNF311, PMS2P3, MAML2, PDCD6IP, ASPH, PLXNB1, LDLRAP1, SPINK5, MXRA5, FDXR, PPARA, FGF9, NUPR1, VPS41, TSNARE1, TMED5, RTN4RL1, SH3GL3, WASF1, EHD4, CDC7,
MLLT3, SORL1, MEX3B, GRIK2, ANKRD35, NT5C1B, DNAJB6, TNRC6C, PHYHIPL, NAA38, CD86, BACH2, SPCS3, PRKG2, TCF25, HHLA2, LGR6, MUSK, SHROOM2, IL19, CYP26B1, POGLUT1, TRPC4, PLCG1, HDAC4,
RABGAP1L, PKP2, RBPJ, MIR1275, NDP, TXN, NEMP2, CSNK1E, MSGN1, PSAPL1, MCTP1, TRIOBP, MRGPRX1, MIR190B, RNF141, GTF2IRD1, AXIN1, APP, GALNTL5, HIGD2A, NALCN, ACOT7, DNAJC10, MDM4, PEX7,
IKBKE, SP3, ESRP1, INTS7, SNORD96B, CEP41, CPM, ADGRL4, PDIA5, MTAP, YIPF5, TEAD3, DNAJB7, DLGAP1-AS1, RCSD1, GRHPR, COBLL1, ACY3, PELI1, PRKCE, KCNH2, HBE1, RBBP8, OLFML1, A4GALT,
PRODH, E2F3, FOXO3, GDAP1, LGALS7B, CFAP92, EPHB3, DNAJC15, CBX2, DCLK3, ICAM4, CMAS, LDHD, LINC00111, RASGRP3, ASAP1, CDK1, GOLGB1, MIR221, VEZF1, GJD2, NUP214, MTX2, GRAMD2B, ANKRD11,
NR1D2, MYO3B, SRRD, PLB1, FST, NEK7, AGAP3, CD109, DCP2, GABRQ, SPACA6, TMEM270, CYP26A1, LGI1, SHB, FERMT2, PRELID3A, TSC1, KCNJ8, WNT7A, EMP2, ETV1, CCR4, TBX4, PTCHD1,
BOC, IRF6, SOD1, SLC71A1, FOXK2, TGIF1, ZFYVE9, NCF4, MMP14, TLX1NB, EGFLAM, CUEDC1, HSBP1, PER2, GPR18, DNAH8, FAM170A, PCSK5, MIR1284, OR9K2, LMNA, TMOD2, VPS8, TTR, FAABTP,
GPR25, SPNS2, SUMO1P1, NSD1, MIR1246, FXN, GCNT4, ELAVL2, HTR7, APLN, PRDM9, ARPP19, IRF5, MID1, ARFIP1, MED15, PRINS, OSBPL6, ZNF487, SERPINE1, MDFI, VWA2, KLF3, SAMD12, TRPM7,
POU2F2, CBY2, TET3, RAB3GAP2, MVB12B, MIR583, SPIRE1, ADGRF1, HECW2, FOXN2, CYP51A1, PCSK1, RAB33B, RAPGEF5, OR1M1, NIBAN1, MCPH1, AACS, CEP68, CMTM6, ZFTRAF1, GFI1B, NFE2L2, SLC6A16, MIR548F1,
GALNT10, SMAD7, DIABLO, PACC1, CYB561, ANKRD29, N4BP2L1, CLNK, CD47, MIR483, MMP28, P2RY14, PLAC8L1, EFNA5, OSTF1, CILP, GPC4, LAX1, EML1, NACA4P, SLC16A10, IGFL2, GALNT11, ZSWIM6, CLCA2,
ADGRF2P, SNRPA1, RAPGEF4, ATL2, SLC66A1, ZNF341, EPS15L1, MLN, ADSS2, TMEM170B, ANKRD19P, SLC28A3, JADE2, QKI, CPEB4, SNORA24, ERG, KCNJ15, TRAK2, CTHRC1, HAT1, INTS12, PFKFB4, LRRFIP2, OXSR1,
SRSF3, AEBP2, ZC3H14, PERP, SLC7A8, MERTK, WNT2, MYO6, ANGPT2, NUDT18, MTHFS, DHRS12, STN1, UBR1, PROC, LINC00222, VAV2, MTSS2, UBE2N, WNK1, DNM1P35, ALDH1A3, DGKI, KRT83, SHF,
STX7, C7, ANKS6, RBM19, GSTA3, IKBIP, DLEU7, MTX3, NOBOX, BNC1, PIBF1, TMEM183A, ACBD6, DACH2, AFTPH, SAMSN1, USP46, HSD17B2, ZCCHC2, SH2D5, HMG20B, UQCRHL, TRIM9, DERA, PPP1R3B,
PCBP3, WDR91, BOD1, CRYBG1, PDE9A, PIGA, COMMD9, ETV5, CCDC34, SPRED2, NUBP2, IL2RB, MPZL1, TMC1, LLPH, EPGN, ARL4D, FXYD2, GSDMA, SMYD2, SNORD64, TOM1L1, TERC, NMT2, SCPEP1,
MPP2, PROKR1, SCN11A, RNF148, PAK1, TFG, WNT2B, TRIM29, NXNL2, SLMAP, GNS, RBM39, EDEM1, SNX33, CTPS1, CCDC17, CD28, TPST2, EDN2, NUAK1, ARHGEF19, CLDN16, TGOLN2, MIR365A, TMEM123,
USP12, KPNA4, ABCA4, RPTN, ERRFI1, FABP5, PDLIM5, COL19A1, DST, RIC3, ZCCHC14, ANTXRL, TAF1B, ARHGAP30, EPHA3, RASAL1, NKX2-2, ZFPM1, GJB1, SUSD4, ANXA1, RRM1, ALLC, FAS, CXCL1,
HPS4, ALOX5, CHML, MIR1279, OLAH, TRA2A, WNT9A, NRM, CMKLR2, PDGFA, ALOX15B, PTHLH, SNORA28, LHPP, RSPH1, IGSF10, TONSL, OR5K1, MTNR1B, CAV3, SLC16A2, RASGEF1C, RIOK1, DIO3OS, SEMA4B,
SOWAHB, H1-1, RBM43, NRGN, CDK13, AKNAD1, KMO, LAPTM5, ATG5, ST3GAL5, RXRA, KCNC1, ADRB2, PKP1, FAM43A, TMEM130, MSTO2P, SPTLC2, SNORD121B, BEX3, CCL28, CASQ2, MYL2, GRPEL2, CDC42EP3,
ACSL3, ZNF354A, RGS2, GRIA1, GBF1, CYRIA, SINHCAF, TRPV4, CHD7, CTSC, LPAR3, ITSN2, FRMPD4, ZDHHC11, LRFN2, CYRIB, CHST6, SLAMF7, MYH16, SLC40A1, SLC25A28, OIT3, ADARB2-AS1, SCARNA3, PITPNC1,
MTHFD1, RAP1GDS1, PDE4C, OSM, ETNPPL, MED27, CCM2, ZNF710, DUSP4, EPB42, TNFAIP8, FLRT2, OAS3, MLXIP, HTR3E, PLCXD2, CDS1, PLD5, COG6, HS3ST2, DGKH, SPATA4, UBE2G2, PPP2R2A, MAPK8IP3,
KIZ, MIR595, KCNK7, MIR548G, CXCR2, BMP2K, EID1, LIN28A, SCARA3, LY75, RAPGEFL1, TEX9, RDX, MACF1, CCKAR, IL6R, KRT25, PTPN12, LSM5, WDR41, ASAP2, DIAPH3, GSTP1, DDX17, MBD6,
YWHAZ, CNPY1, HP1BP3, KCNE2, MIR760, SLIT3, CSRNP2, ABI3BP, SLC38A1, SLC71A3P, CTSL3P, MYO5A, ARHGEF33, TEX10, RPA3, CNOT6L, SPATA18, PLAAT2, ABHD5, GPR132, OR6A2, KIF21A, HMHB1, SLC6A12, MIR181A2,
WDSUB1, STRN, FGD2, PINX1, KIAA1958, PPP1R13B, SELENON, NECAB2, GDNF, ZDHHC7, SRC, LANCL2, CREG2, ZNF518B, DUSP7, SERPINF1, LMOD2, AMELY, MAGEF1, PCCA, DNAI7, LRATD2, PTPN13, SORCS2, NT5E,
FBXW2, KRT42P, ZNF366, ELL, BMS1, LCE1B, NDUFS5, EIF1B, SYK, NOCT, VEGFA, DOCK9, DNMBP, RASGEF1B, SNX24, WDFY2, C2CD2, GK5, FAM168B, LGALS3, SLC10A6, RSPRY1, MIR1204, MIR663B, SPATA20,
H1-4, DUSP14, NFAM1, EVC, CDH26, MYH9, LHFPL2, FAM20B, MIR639, ACOT12, TP73, XIAP, CAPN12, LAMC2, DUOX1, ENHO, MRTFA, NEK6, TMCO4, ANKRD28, POPDC1, OR5AK2, CCDC138, DOP1A, SPTLC3,
MMP3, PIP4K2A, DENND1B, TP63, TRIM66, LRP2, CTSG, CHST5, CTBP2, ITGB1, SGK1, PSG1, RIN1, SUSD6, B3GNT5, NCOA7, PICSAR, TSPAN2, BRD4, NAB2, LCORL, SETX, MMP16, NANP, BICRA,
NDUFS6, RAPH1, ZNF354B, B3GAT2, GRN, MON2, CDC42BPG, MAGI2, ATP1B3, CERS4, STAT1, MIR214, CD99L2, DCAKD, MRPL1, STC2, OLA1, RBFOX2, CNOT8, ADCK2, APOO, NTSR2, COL1A2, PLEKHM3, CRTAM,
REM2, GAN, DRD2, PSMG1, RBPMS, RNF182, SEMA6B, ADAM30, TCF7, MCTP2, HSPBAP1, SSH1, RNF152, GLIS3, TNFSF8, GRAMD2A, GPM6A, SCAF11, TADA2A, CT62, PLAT, OR5E1P, A1CF, RGS20, CYB5D2,
ADGRA3, PNPLA1, RCL1, LIMA1, PPP2R3A, ZAP70, HTRA1, USF3, SP1, MTTP, ENTREP1, MAP3K2, TBC1D8, DIPK1A, CDH3, LOXL1, TTC7B, CHSY3, TTC12, LAMA3, BTBD3, C1D, RIOK3, ELOVL4, IYD,
CLDN14, STARD4, WDR44, RRN3, ABTB3, CALB1, LRRC10B, SIRPB2, SLC39A9, POLR1D, WHRN, PLA2G4E, APCDD1, CFAP144, TTC27, LINC00161, HAO2, BICD2, NSDHL, TTC1, FEM1B, ABCA5, EN2, CDKN3, SLC6A6,
ADGRG4, CROCC, TMSB4XP8, VTI1B, MPHOSPH6, BPESC1, PARL, ANKRD10, PLOD2, IFT74, SEC31A, PRR5, AGPAT2, S100B, SNORA70C, GSK3B, ANXA2, GRHL3, LBX1, PLEKHA2, MIR148A, BMP7, ADCY8, LINC00158, P2RX4,
BCAT1, INSC, MIR320A, GARNL3, PARVA, PPP1R13L, GPHN, MAOA, IKZF2, MAPRE1, UNC93B1, REPS1, ALG5, CH25H, HNRNPLL, VPS52, SNORA26, MTMR12, ALCAM, RASEF, TNFSF14, IER5, WDR1, DOK7, DMTN,
TIPE3, MAP3K9, SH2B2, GMPS, NRG2, BICDL1, FFAR2, PLCE1, SNTN, PITX1, LZTS1, DYRK1A, HK2, FOXJ1, AHCY, RPL31P11, STEAP3, BDKRB2, SCG2, DEFB136, VAPA, TNNI1, LYPLAL1, EEA1, PTGR3,
KLHL38, UBE2D2, ATF1, MIR598, KANK4, HECA, GTF2H4, DYNC1LI1, ZSCAN25, FSIP1, BCR, CNTRL, YTHDC1, KIAA0087, UNC45B, SIRPB1, PRMT2, HLA-DOB, NMD3, BFSP1, CLLU1, TACR2, IRX5, KLF11, A2ML1,
MSI2, MAGI1, CTSK, IGFBPL1, SEC16B, C8orf82, SLC5A3, ABHD17C, LIMS1, HDAC9, HPS5, CBR1, HTR4, MYH3, SGMS2, RPL7, DRAM1, ADRB1, NCOR2, UTS2R, PAPOLG, TPK1, APPBP2, MPPED1, UBE2E2,
FBN1, TWF1, TANC1, CCDC158, RNF8, ASCC3, CUL1, MCM5, SERPINI2, PNLIPRP2, KRT82, ZNF438, NAGK, PDZRN3, KHDC1, RFX2, JUP, BAZ1A, ADAM8, VIRMA, CDCA7L, MIR1258, RNF175, PSD3, RNF130,
EXOSC7, ERLIN1, GJB6, ARHGAP17, BCL2L14, CEMIP2, TSPAN12, EGR1, TNFSF18, TARS3, SASH1, SLC1A3, EVA1A, SCEL, DYNC1I1, VSNL1, SPG11, DYNLRB2, PLPP1, CIBAR2, AK2, CCDC28A, TPM1, UMPS, MPEG1,
ANKRD44, XPNPEP1, WDTC1, CDC42, SLC22A3, TFAP2A, CNGA3, INTU, SCAMP5, UBAC1, SHH, SLC31A2, FRAS1, CYYR1, TLR3, FAM169A, EEFSEC, BMP4, LCA5, IWS1, OR5T1, YARS2, NEFH, ACTL7B, DYRK3,
SIM1, CD300LD, NR5A2, EPAS1, EXTL3, CDK5RAP2, RPRM, TOMM6, ROBO1, OSBPL2, KRT33A, SLC9A8, STT3B, AMFR, LINC00114, TUSC3, DOCK5, FXYD6, TBK1, PTK2, RNF2, SERPINC1, PRPF40B, CMTR1, MRPL27,
MGAM, MRPS10, RNF145, DGCR5, RCBTB2, WDR47, TMEM45B, SH2D4B, TJP1, SLC23A2, THRB, TSKU, NSUN3, ADRA2A, RFPL4B, CASTOR3P, DENND2B, ANXA13, STRN4, IFNG, LRATD1, TANK, MTUS1, NFIB, GABARAPL3,
ABCG2, PALLD, CP, EDN1, CHST9, ADAD2, RTN4, CLASP2, SPART, SLC1A4, MNX1, BPNT2, NAB1, DLGAP1, C1QBP, MATN1, POFUT1, FADD, KRT80, ATRN, VWC2, OAT, SLC10A7, RND3, MYO18B,
PLS1, GML, RGS16, SNORD93, PYHIN1, SVOPL, TMEM135, MYC, NCK2, GPLD1, ATXN10, VWCE, SDR42E1, MMP12, MRPS6, HMGCR, USP3, TAS2R60, ANXA10, LINC00051, SLC9A7, IQSEC2, GPR150, STK11, LTBP1,
SUSD1, GUCY1B2, CCR7, PIGM, ITPRIP, ADH7, PHACTR2, F2R, MIR30B, FMO9P, RIPOR1, LHX9, MIR938, HSPA4, RBP2, CREG1, TMBIM1, MIR145, FHL2, SOCS1, TLK1, RAET1E, SLC27A2, OLFM4, SLC18A1,
FABP7, PDLIM3, SAAL1, GRK3, METTL15, CFAP58, RFLNA, KLHL31, FLVCR1, SNORA84, L3MBTL3, CEP76, PI4K2A, CUL3, KCTD3, INSIG2, TNIK, NID1, TAS2R41, CTSO, TOP1, TCP11L1, ADCY9, FRMD4B, ATP1A1,
PPP4R3C, MIR138-2, TDRKH, PRKAB2, FOXN3, ENTPD4, FOXL1, TRPC6, CA12, ALKBH8, ZNF440, ZNF804A, FNIP2, UCK1, MATCAP2, FHIP1A, HSD3B1, MAP7D3, MSMB, GALNT15, RAP2B, ANKRD1, MYO10, RBP1, DUSP10,
GOLGA4, NUAK2, PARD6G, MIR205, LY6K, CNKSR3, PPIF, OCA2, CCDC90B, PRKDC, TBC1D2, MYO5C, MIR1305, CDCP2, PRKAG2, ELF1, ADAMTSL1, KRTAP17-1, ASXL1, LHFPL6, MAST3, FNIP1, SFSWAP, KLF4, CPLX2,
SYNGR2, MYCBPAP, HERPUD1, CCNG2, PROM2, COMMD5, SACM1L, BRAF, PARN, MYO1D, SACS, PLD6, NRP2, NIPBL, PSMD7, ID3, ZBTB33, CTTNBP2NL, CCN1, CLIC6, DCBLD1, ANLN, KLKP1, GLRA2, NMBR,
ARAP3, ZP4, SLC15A1, FER1L5, COG3, ADAM19, SCOC, CDH1, PARD3, KRT1, RFX7, GYS2, MET, LRRC28, CHIT1, SEL1L, FCHO2, SSBP2, MAFA, SCML4, LHX8, SS18L1, TRIML2, EXOC3L2, PTDSS2,
FAM47B, NCEH1, ANKEF1, TBC1D14, OR5K3, ZXDB, AKR1B1, RANBP3L, LMTK2, LIPT2, NIPAL2, TSEN15, SIRPA, FAR1, NBEAL2, KCNK2, SMYD3, PRKAB1, MKLN1, ZSCAN5A, KLHL15, FCGR2A, CHD9, MIR548J, TLL2,
ST6GALNAC2, ARHGAP6, MALL, CNOT6, BMAL1, TSGA10IP, ATOSA, PLEKHG6, SNX19, SLC6A15, DDR1, RAPGEF3, ANKRD33B, IFNGR1, ACTR6, MAP3K1, CCT4, P3H4, RBBP6, PCAT4, MIR933, FMN1, DDX60L, DLC1, EHMT1,
NOC4L, TNFSF11, SERINC2, AHNAK, SYT16, PRKACG, ZNF425, PPP2R2C, IDH3A, MED30, ITGB6, CPSF4, OPA1, DPP9, OAS2, GALNT2, IL18, PABPN1L, SLC2A12, LARGE2, TIMP3, HADHB, CLK4, SRSF4, PRSS12,
ZNF385A, SERBP1, ANKRD2, FAM13C, LRTOMT, ANTXR2, MSANTD4, MAPKAPK2, MIR1200, ZNF30, HSPG2, TCFL5, PCM1, TMEM200A, COL17A1, RHOQ, SIN3B, KLRK1, RPL21P44, KCNK12, LY9, UNC80, KLF15, ADGRD2, NEU3,
SLC6A18, KIF26B, AUH, MGAT1, CHST3, GRINA, USP4, TRIP4, TGFBI, WWC3, SUPT20HL1, CAMP, ALDH1A1, SCTR, SARS1, CORT, EHD1, UBTD2, TLL1, UBASH3B, BCL11A, NISCH, CRMP1, TRPM1, TBC1D2B,
MIR222, SELENBP1, PLEKHG3, VGLL3, H1-0, ETAA1, BTG2, JMJD7, B3GALT5, TACC2, NSRP1, WARS2, SAMD8, CCNK, GSAP, ORM2, MINK1, PPP4R4, MIR199A2, MYSM1, DIS3, BPGM, ANKRD13C, ACKR5, DIS3L2,
SLC4A4, ASS1, PEX26, ADAMTS1, ITFG1, CHRNB1, ABCA17P, DUSP6, MAP4K4, KDM4C, GNPDA2, ARTN, ABCC5, PPP4R1, KCNJ12, CPD, BZW2, MFAP5, ZNF322, SLC45A1, TGS1, RPS6KC1, LARP4B, PGM2, COL5A2,
SYT2, PKN2, MSR1, ZNF462, SCAMP1, CCDC81, KIF5B, ANKRD22, DCTPP1, MIR139, C1S, UCK2, DLG1, CHP2, MANBAL, CITED4, C5orf63, IRX4, CLSTN1, ATG16L1, KPNA3, FAM174A, NKAIN4, MRPL45, FOXB2,
LPAR6, ST6GAL1, ZCCHC8, SH3PXD2A, HECW1, ZFP57, AGO2, PANX1, ZNF860, CCDC80, BDKRB1, TLCD3A, ACER3, SRPRB, TPRXL, CYP21A2, SPPL2A, CHGA, STON2, FRZB, RSL24D1, PTAFR, CBFA2T2, USP31, COBL,
IFNAR2, PAX8, APCDD1L, ZBED3, PDHA2, VMA21, TFAM, RFTN1, ETS2, PCDH17, PSEN2, CAMK4, PEX14, MIR873, IFFO2, MIR320B1, HTR1D, SEC14L2, MAP2K4, NOS1, TMEM131, CDCA7, SLC22A16, CLEC7A, STH,
PTPN14, PEF1, GSDME, AP3B1, FAF2, OR8G2P, ENTPD7, ARHGAP18, AKAP9, NOL11, FOXO1, CYBRD1, PURG, SRP19, OR10A6, IL20, NEDD9, MSTN, CAPN11, DDX1, SYT14P1, DDX10, CEBPD, BBS12, NGF,
RASD2, GALNT5, ALKBH3, SLC38A4, RBX1, ARHGEF4, ARMC9, CDC16, LYST, MIR548D2, PIK3C2G, TAFA3, ISCU, LIPG, ZBTB10, UNC5B, MAP2K5, ABI1, CCL23, ZNF488, GLDC, CD52, SEC23A, NSD2, CAV2,
CAP2, YTHDF1, LRRC8A, ZC3H12A, MAGEC2, WDR86, TSPAN5, SLC43A2, AQP10, RBM24, ZNF706, KDM7A, UFM1, DENND3, KCTD15, KCNC2, TOLLIP, SPATA24, PAPPA2, LEKR1, TMPRSS4, IL13RA2, ACVR1B, FNDC5, FOSL2,
ARHGAP21, SFRP2, SLC47A1, MTREX, NIBAN2, CST9L, CALCRL, KBTBD7, NKAIN2, FBXO42, RNASEH1, POU3F1, BBOX1, NFIA, CEP152, ATP5IF1, SMAP1, LAMB4, ALPK2, TINAG, CCK, STK10, RNF128, ZCCHC7, TACR3,
SNORD113-1, CYP3A7, CGA, AGL, MRPS35, SERPING1, PLPP3, NT5C2, METTL13, USP40, FBLN2, CLCA3P, TBC1D7, EMCN, DUSP22, VPS13D, POU5F2, LFNG, CARMIL1, FARP2, RPL41, SOX2-OT, CFDP1, IGFL4, TMEM174,
GPR149, RGS21, PRRC2C, SMCR5, BTNL8, MPZL2, CCN4, CYP1B1, DNM3, DMBX1, ABCB11, MIR548A1, GFPT1, PTP4A1, PDCD1LG2, SGCD, CCNQP1, RPSAP52, DLEU2L, SAXO6, KCNIP2, AKT2, DPH7, S100A14, CLDN5,
MYB, STOML3, GPR153, ABCG1, PTPN3, IGFL3, PRR7, GBX1, DCAF17, GPR37, PPP2R5E, RTP3, SLC4A3, PROS1, MAPK4, UNC13A, PRDM14, CSRP2, THNSL2, DDX12P, BCLAF1, SERPINH1, PGS1, ELK3, ASB13,
CNTN3, FER1L6, KCNJ5, GAA, TRH, TMEM87B, RYK, GNAQ, VAV3, CELSR1, VCF1, TMEM154, MTMR1, PRRX1, SYTL3, ERBB4, KLF6, RCN1, P2RY12, FSHB, PEX13, ATP2A2, MINDY2, MYL12B, DKK1,
KCNU1, MIR569, RBMS3, ACSL1, WDR36, CNN3, EPSTI1, TSC22D2, ANKRD31, MAD1L1, HSPA4L, BAALC, DAPL1, GRIA3, NBPF3, ATXN1L, FAM3C, ZNF281, LMO4, DCC, PLSCR5, RAB3B, ANK2, DPH6, ENO1,
PFKFB3, CPQ, DSCAM, GLI1, NHLRC2, FITM1, GALNT3
